Disease: immunodeficiency 70
Species: Caenorhabditis elegans
Database: Alliance of Genome Resources disease annotations
Description: A combined T cell and B cell immunodeficiency characterized by decreased CD4+ T cells, decreased CD19+ B cells, recurrent bacterial infections, and severe cutaneous warts on the hands, feet, and face that has material basis in heterozygous mutation in the IVNS1ABP gene on chromosome 1q25.3.
Identifier: DOID:0112005
Synonyms: IMD70
Parent terms: is a autosomal dominant disease; is a combined T cell and B cell immunodeficiency
Evidence codes: IEA electronic annotation

Associated genes (1):
- ivns-1 (BTB domain-containing protein): implicated via orthology, IEA based on IVNS1ABP (Hsa)
